Organism: Homo sapiens
Source: Harmonizome dataset Roadmap Epigenomics Histone Modification Site Profiles
Set type: histone modification site profile
Association: gene-histone modification site profile associations by modification of histone near gene in cell or tissue
Measurement: histone DNA-binding by ChIP-seq

Genes (1860):
AARS1, AARSD1, AASDHPPT, ABCC10, ABCE1, ABHD14A, ABHD14A-ACY1, ABHD14B, ABHD17C, ABHD18, ABI2, ABTB3, ACADM, ACAP2, ACBD3, ACBD5, ACD, ACIN1, ACOT13, ACP2, ACSF2, ACSM6, ACTL6A, ACTL7A, ACTR2,
ADAM17, ADAM19, ADAMTS16, ADAMTS19, ADAMTS3, ADAMTS6, ADARB2, ADAT2, ADAT3, ADCY8, ADD2, ADGRG6, ADGRL1, ADI1, ADIPOR2, ADSL, ADSS2, AEBP1, AFF1, AFF4, AFG1L, AGBL2, AGBL3, AGO2, AHSA1,
AHSA2P, AIFM3, AK1, AK3, AKAP10, AKAP8L, AKR7A2, ALAS1, ALCAM, ALDH2, ALG1, ALG3, ALG6, ALG8, ALS2, AMACR, AMIGO2, AMPD3, AMZ2P1, ANAPC1, ANAPC10, ANAPC13, ANAPC4, ANAPC7, ANKHD1,
ANKHD1-EIF4EBP3, ANKRA2, ANKRD12, ANKRD13C, ANKRD13C-DT, ANKRD16, ANKRD17, ANKRD37, ANKRD9, ANKS3, ANLN, ANO5, ANO6, ANXA7, AP1AR, AP1G1, AP1S3, AP3B1, AP3M1, AP3S1, APAF1, APBB2, APCDD1L, APLF, APOM,
ARF4, ARF6, ARFGEF1, ARHGAP21, ARHGAP4, ARHGDIA, ARHGEF39, ARHGEF9, ARID3B, ARID4B, ARIH1, ARIH2, ARIH2OS, ARK2N, ARL14EP, ARL4A, ARL4C, ARL8A, ARPC1B, ARPC4, ARPC4-TTLL3, ARPC5, ARRDC1, ARSJ, ARSK,
ASAH2B, ASAP2, ASB3, ASPHD1, ASTE1, ASTN1, ATAD1, ATAD5, ATF2, ATF5, ATG10, ATM, ATOH8, ATP10A, ATP11B, ATP13A2, ATP1A1-AS1, ATP23, ATP2A2, ATP2B2, ATP5F1C, ATP5F1E, ATP5MK, ATP5PF, ATP7B,
ATP8A1, ATP8B2, ATPSCKMT, ATXN1L, ATXN2L, AUH, AUP1, AURKA, B2M, B3GAT2, B3GNT9, B9D1, BAG1, BAG4, BAX, BAZ1B, BBLN, BBS4, BBS9, BCAT1, BCCIP, BCDIN3D, BCL11A, BCL2L12, BCL2L13,
BCLAF1, BEND6, BICDL1, BIN2, BIRC2, BLM, BLOC1S2, BLOC1S4, BLOC1S5, BLOC1S5-TXNDC5, BLTP3A, BMP2K, BOLA3, BOLA3-DT, BOP1, BORCS8, BORCS8-MEF2B, BPHL, BRAT1, BRCA2, BRD8, BRD9, BRIX1, BRME1, BSN,
BSN-DT, BTBD3, BTG3, BUD13, BUD31, BZW1, C11orf24, C11orf71, C14orf119, C14orf39, C18ORF21, C19orf73, C1orf210, C1orf220, C1orf53, C1RL, C22orf39, C2CD3, C4orf36, C6orf52, C8orf82, CA11, CAB39L, CACNA2D1, CACNB1,
CACNB2, CACNB4, CALM2, CAMK2D, CAMK2N2, CAMK4, CAMKMT, CAP1, CAPN10, CAPZA1, CARMIL3, CARMN, CARS1, CASC15, CASC3, CASP8AP2, CBFB, CBLL1, CBX2, CBX3P2, CBX7, CBY1, CC2D1A, CCDC102B, CCDC121,
CCDC124, CCDC15, CCDC171, CCDC43, CCDC88A, CCDC88B, CCNF, CCNI, CCNT2, CCT5, CCT6A, CCT8, CD101, CD2BP2, CD72, CD82, CDC14B, CDC37L1, CDC40, CDC42, CDC42EP4, CDC7, CDC73, CDH2, CDK17,
CDO1, CEACAM1, CEBPZ, CELF1, CENPF, CENPN, CENPV, CEP131, CEP170B, CEP57, CEP63, CEP83, CEP95, CEPT1, CETN3, CFAP418, CFAP68, CFAP97D1, CFL1, CFL1P1, CFLAR, CFTR, CGRRF1, CHAMP1, CHCHD1,
CHCHD5, CHCT1, CHD7, CHDH, CHMP1B, CHMP3, CHMP5, CHRM4, CHST8, CHTF8, CIP2A, CISD2, CIT, CKAP2, CKAP4, CKS2, CLASP1, CLCF1, CLCN2, CLDN19, CLDN5, CLEC11A, CLGN, CLIP1, CLK2,
CLK4, CLN6, CLPSL2, CLPX, CLTC, CMAS, CMC2, CMPK1, CNNM4, CNOT1, CNOT2, CNOT4, COMTD1, COP1, COPB2, COPG1, COQ4, COQ5, COX11, COX18, COX4I1, COX7A2L, COX7C, COXFA4, CPAMD8,
CPEB3, CPNE5, CPNE8, CPVL, CRELD1, CRTC1, CSAD, CSK, CSRNP2, CSTF1, CSTF2T, CTCF, CTDSPL2, CTH, CTNNA2, CTSC, CTTNBP2NL, CUL1, CUL2, CUL4A, CYB561A3, CYB5R5, CYBA, CYGB, CYP27A1,
CYP4V2, CYP4X1, CYRIB, CYSRT1, CYYR1, CZIB, DACH1, DAD1, DAP3, DBF4B, DBNDD1, DBNL, DBP, DBT, DBX1, DCAF11, DCAF15, DCAF16, DCAF8, DCAKD, DCBLD1, DCK, DCTN5, DCTN6, DCTPP1,
DDX17, DDX20, DDX21, DDX3X, DDX42, DDX6, DELE1, DEPDC1B, DEPP1, DERL2, DESI1, DHFR2, DHX30, DHX35, DHX36, DIPK1B, DKFZP434A062, DLEU1, DMAC2L, DMRTA1, DNA2, DNAAF8, DNAAF9, DNAI4, DNAJA3,
DNAJB1, DNAJB6, DNAJC10, DNAJC13, DNAJC4, DNMT1, DOCK9, DOK5, DOLK, DPP4, DPY19L4, DPY30, DR1, DRAM1, DRG1, DSC2, DSEL, DSN1, DTNA, DTX3, DUS4L, DUSP14, DUSP6, DYDC1, DYDC2,
DYNC1LI1, DYNC1LI2, DYNLRB1, DYNLT5, DZIP3, E2F7, EAF2, ECH1, ECHDC1, EDEM2, EEF1A1, EEF1AKMT2, EEF1B2, EEF2, EFCAB13, EFNA4, EGFR, EID1, EIF2A, EIF3J, EIF3L, EIF4A2, EIF4B, EIF4E2, ELOVL6,
ELP2, ELP5, EMC1, EMC8, ENO2, ENTREP2, EP300, EPC1, EPCIP-AS1, EPM2AIP1, EPS15, EPS8, ERC1, ERCC1, ERCC3, ERCC6L2, ERCC6L2-AS1, ERLEC1, ERLIN1, ERN1, ERP29, ESF1, ESRP1, ESRRA, ESYT2,
ETF1, ETS2, ETV2, EXO5, EXOC3, EXOC3-AS1, EXOSC1, F10, F2RL1, F3, FABP5, FADD, FAM135A, FAM13B, FAM162A, FAM168A, FAM171B, FAM222A, FAM222B, FAM234A, FAM241B, FAM50B, FAM76A, FANCD2, FANCI,
FANCL, FAS-AS1, FASTKD2, FAT1, FBLN2, FBN2, FBN3, FBXL19-AS1, FBXL3, FBXL7, FBXO17, FBXO28, FBXO30, FBXO33, FBXO42, FBXO48, FBXO7, FBXW4, FDXACB1, FEN1, FGGY, FIGN, FIGNL1, FIS1, FJX1,
FKBP1B, FKBP4, FKBP5, FKRP, FLAD1, FLVCR2, FMC1, FNBP1L, FNBP4, FNDC11, FNDC3A, FNIP2, FNTA, FOXD3, FOXN2, FOXRED1, FRMD5, FRMPD1, FSAF1, FUBP3, FUCA2, FUT2BP, FUT9, FXYD6, G2E3,
GABPB1, GABPB1-IT1, GABRA5, GAL3ST3, GALE, GALNT4, GALNT6, GANC, GAR1, GAS5, GATC, GATD3, GBA1LP, GDF3, GDPD1, GDPD5, GEN1, GFUS, GGCX, GGPS1, GINM1, GINS3, GIT1, GLCE, GLG1,
GLI2, GLIPR2, GLMN, GLRA4, GLRX5, GLT8D1, GMCL1, GMEB1, GMPR2, GMPS, GNA14, GNB1L, GNPAT, GNPNAT1, GOLGA1, GOLGA2, GOLGA4, GOT2, GPAT4, GPBP1, GPBP1L1, GPC6, GPR137B, GPR142, GPR150,
GPR161, GPR26, GPR27, GPRC5C, GPSM1, GRAMD2A, GRB14, GRHPR, GRIN2A, GRK1, GRK2, GRK3, GSDMD, GTF3C6, GTPBP10, GTPBP8, GTSE1, GTSE1-DT, GUF1, GXYLT1, H1-2, H1-4, H2AC11, H2AC12, H2AZ2,
H2BC11, H2BC12, H2BC26, H4C2, H4C7, HACD2, HACD4, HADHA, HADHB, HAS3, HASPIN, HCFC2, HCN1, HDGFL3, HDHD2, HDLBP, HEBP2, HERC4, HES5, HEXIM1, HGSNAT, HIGD2B, HILPDA, HIRA, HIVEP3,
HMBOX1, HMBS, HMCES, HMCN1, HMGB2, HMMR, HNRNPA0, HNRNPA1, HNRNPA1P10, HNRNPC, HNRNPDL, HNRNPK, HPS6, HS3ST1, HS3ST3B1, HSD11B1L, HSD17B14, HSF1, HSP90AB1, HSPA12A, HSPA12B, HSPA14, HSPA2, HSPG2, HSPH1,
HTATIP2, HTR7, ICAM1, ICE2, IDH2, IFI27L2, IGF2BP1, IGF2BP2, IGLON5, IKBIP, IKBKB, IKZF4, IL17RB, IL17RC, IL17REL, IL23A, ILRUN, IMMP2L, IMPACT, ING2, INKA2, INSIG1, INTS8, INTS9, IPO7,
IQCB1, IRF2, IRF4, ISM1, ITGA5, ITGB8, ITM2B, ITPRID2, ITPRIPL2, IVD, JAZF1, JCAD, JMJD1C, JMJD4, JMJD6, JOSD1, KANK1, KANSL3, KAT7, KBTBD2, KBTBD4, KCNB2, KCNG3, KCNIP4, KCNMB4,
KCNN1, KCNN2, KCP, KCTD13, KCTD2, KCTD3, KCTD7, KDF1, KDM2A, KDM2B, KGD4, KHDRBS1, KIAA1143, KIF15, KIF16B, KIF20A, KIF21A, KIF2C, KIF5B, KIN, KLC1, KLF12, KLHDC2, KLHL21, KLHL9,
KLK10, KLLN, KMT2A, KPNA2, KPNA3, KPNA4, KPNB1, KRABD3, KRTAP12-3, KTN1, KTN1-AS1, L2HGDH, L3MBTL1, LAMA1, LAMB2, LAMC2, LARP4, LATS1, LBX2, LCLAT1, LDAF1, LENG9, LEO1, LIAS, LIG1,
LIMA1, LIN9, LINC00235, LINC00467, LINC00526, LLGL2, LNPEP, LOC100128398, LOC100129518, LOC100129931, LOC100131564, LOC100270746, LOC100272217, LOC100287036, LOC100288846, LOC100289230, LOC100289495, LOC100289511, LOC100499489, LOC100505622, LOC145783, LOC155060, LOC283335, LOC339166, LOC339529,
LOC401463, LOC440600, LOC643542, LOC643770, LOC644554, LOC644656, LOC728752, LPCAT4, LPXN, LRBA, LRFN3, LRFN5, LRIG2, LRIG3, LRP10, LRRC1, LRRC58, LRRC8B, LRRC8C, LRRFIP1, LSM1, LSM14A, LSR, LTA4H, LTAP1,
LTV1, LUZP2, LVRN, LYSET, LYSMD3, MACROD1, MAD2L1, MADD, MAF1, MAIP1, MAML3, MAN1A2, MANBA, MAP7D1, MAPK1IP1L, MAPK3, MAPK8IP3, MARCHF5, MARCKS, MARK1, MAST2, MATCAP2, MB21D2, MBD1, MBD5,
MBD6, MBTD1, MCEE, MCM4, MDGA2, MDH1, MDH1B, ME1, MEAF6, MECOM, MED17, MED22, MEF2A, MEST, METAP1D, METAP2, METTL16, METTL23, MEX3D, MFSD8, MGA, MGAT2, MIB1, MICOS13, MICU3,
MIER1, MIMS1, MIPOL1, MIR1281, MIR1286, MIR1538, MIR183, MIR1908, MIR210HG, MIR3142, MIR3143, MIR3184, MIR320A, MIR3615, MIR3650, MIR3656, MIR365A, MIR3665, MIR371A, MIR371B, MIR372, MIR423, MIR4289, MIR4429, MIR4523,
MIR4687, MIR4754, MIR4756, MIR4784, MIR4785, MIR4792, MIR564, MIR611, MIR641, MIR933, MIR96, MITD1, MKKS, MKRN2, MLH1, MLLT3, MLN, MLST8, MLYCD, MMD, MMP16, MMP25, MMS22L, MOAP1, MOB1B,
MOB3B, MORC3, MPHOSPH10, MPPE1, MPZL3, MROH8, MRPL12, MRPL14, MRPL17, MRPL18, MRPL30, MRPL37, MRPL55, MRPS2, MRPS33, MRTO4, MSL2, MT1IP, MTA3, MTCL2, MTERF3, MTF2, MTFR1L, MTFR2, MTHFD2L,
MTHFS, MTMR2, MTMR9LP, MTPAP, MTRFR, MTX3, MXD3, MYBBP1A, MYBL2, MYBPC2, MYCN, MYH10, MYL6B, MYLIP, MYLK-AS1, MYPOP, NAA15, NAA25, NAA30, NAA38, NAA40, NADK2, NANP, NAT9, NBEA,
NBEAL2, NBN, NCAPD2, NCAPD3, NCAPG, NCK1, NCKAP1, NCOA2, NCOA3, NDNF, NDUFA7, NDUFAF5, NDUFAF7, NDUFB11, NDUFB8, NDUFS1, NDUFS3, NEAT1, NECAP1, NEK4, NEMF, NEURL4, NEUROD2, NEXN, NFAT5,
NFE2L2, NGRN, NHERF1, NHLRC2, NIF3L1, NIPBL, NKIRAS1, NLN, NLRP14, NME6, NMT1, NMU, NOL12, NOL4, NOVA1, NOVA2, NPAT, NPB, NPC1, NPHP3, NPHP3-ACAD11, NPHP3-AS1, NR2C2, NR3C2, NRAS,
NRCAM, NRG3, NRP1, NRP2, NRSN2, NSUN3, NSUN4, NT5M, NUDCD2, NUDT12, NUDT18, NUDT21, NUDT4, NUDT4B, NUP133, NUP188, NUP210, NUP54, NUP85, NUP88, OCIAD1, OGFOD1, OGG1, OGT, OIP5-AS1,
OLFM2, ORC1, ORC6, ORMDL1, ORMDL2, OSBPL10, OSER1, OSR2, OST4, OSTM1, OTUD4, OTUD7B, OTULIN, OXR1, P2RX5, P2RX5-TAX1BP3, PAFAH1B3, PALB2, PALM2AKAP2, PAN3-AS1, PANK1, PAPOLG, PAQR8, PARD6A, PARL,
PARP14, PAXBP1, PBX1, PBX3, PCBP1-AS1, PCM1, PCMTD1, PCNA-AS1, PCNP, PCYOX1, PDCD11, PDCD2L, PDCD4, PDE3A, PDE6D, PDF, PDGFD, PDP2, PDSS1, PDSS2, PDZD8, PDZRN3, PEBP1, PEG10, PELI1,
PEX13, PEX2, PEX39, PFDN1, PFKFB2, PFKM, PGAM1, PGAP1, PGAP4, PGM2, PHAF1, PHF10, PHIP, PHPT1, PHTF1, PIAS4, PICALM, PIGO, PIGP, PIK3CD, PIK3R2, PIK3R3, PIM1, PIM2, PIP5K1B,
PITPNB, PITPNC1, PKN2, PKP2, PKP3, PLAG1, PLAUR, PLEKHA4, PLEKHA5, PLEKHA8P1, PLEKHO1, PLK4, PLOD1, PLOD3, PLPPR4, PLXDC2, PMM2, PNN, PNPLA6, PNPLA8, POC1A, POGLUT1, POLD2, POLD3, POLK,
POLR1H, POLR2M, POLR3C, POLR3D, POMP, POMT1, POP1, POP7, POU2F2, PPCS, PPFIA3, PPID, PPIL1, PPIL3, PPIL6, PPM1B, PPM1D, PPM1K, PPME1, PPP1CB, PPP1R14B, PPP1R3D, PPP2R3C, PPP2R5B, PPP3CA,
PPP4R4, PPP6C, PRDX3, PRDX5, PRDX6, PREPL, PRKAB2, PRKACB, PRKAR1A, PRKAR1B, PRKCQ, PRKD2, PRKDC, PRKRIP1, PRMT2, PRMT5, PRORP, PRPF3, PRPF38A, PRPF38B, PRPF39, PRR11, PRR12, PRRC2C, PRSS22,
PRSS23, PRSS55, PRTG, PRUNE2, PSMA6, PSMD14, PSMD7, PSME3, PSPH, PTAR1, PTEN, PTGDR, PTGR2, PTK2, PTPN1, PTPN13, PTPRM, PTPRZ1, PTS, PTTG1IP, PYGO1, QARS, QTMAN, R3HDM1, RAB11A,
RAB11FIP3, RAB22A, RAB33A, RAB39A, RAB3C, RAB3GAP1, RAB4B, RAB4B-EGLN2, RAB5A, RAB5C, RAB5IF, RABGAP1, RAD1, RAD17, RAE1, RAET1K, RALBP1, RALGAPA2, RAMAC, RAP1GDS1, RAP2B, RAPGEF5, RASA2, RASGEF1B, RASSF3,
RB1CC1, RBBP5, RBFA, RBL1, RBL2, RBM10, RBM12B, RBM15, RBM22, RBM25, RBM4, RBM7, RBSN, RCOR3, RDH10, REEP2, REEP3, RELA, RETREG1, RFC4, RFK, RFX5, RFXAP, RGL1, RGS17,
RGS2, RGS7BP, RHBDF1, RHNO1, RHOG, RHPN2, RIC1, RIC3, RIDA, RIPOR1, RLIG1, RMI1, RND1, RNF111, RNF115, RNF135, RNF139, RNF167, RNF181, RNF20, RNF213, RNF217-AS1, RNF32, RNF32-DT, RNF4,
RNMT, RNU12, ROCK1, RPA1, RPAIN, RPAP2, RPL10, RPL15, RPL22L1, RPL30, RPL35, RPL36AL, RPL37, RPL4, RPL7A, RPL7L1, RPL9, RPN2, RPP25, RPRD2, RPS19BP1, RPS26, RPS27L, RPS28, RPS6KA2,
RRAGA, RRAGC, RRP15, RSL1D1, RSRP1, RTCA, RTL10, RTN4RL2, RTRAF, RUFY1, RUNDC1, RUSF1, S100A16, S100A2, S1PR3, S1PR5, SACK1H, SAMD1, SAMD10, SAMD4A, SAMTOR, SAP30, SARNP, SAV1, SCAF8,
SCAMP4, SCMH1, SCN1B, SCO2, SCP2, SCUBE3, SCYL1, SDHD, SEC22C, SEC23A, SEC23B, SEC23IP, SEC24A, SECISBP2L, SELENOI, SEMA5A, SENP1, SENP6, SENP7, SEPTIN10, SEPTIN11, SERBP1, SERP1, SERPING1, SERTAD3,
SETD4, SETDB2, SF3A1, SF3B1, SFSWAP, SFT2D1, SFXN1, SGCE, SGMS1, SGTB, SH2B1, SH3GLB2, SHARPIN, SHBG, SHISA5, SHKBP1, SIK2, SKA2, SKIC3, SKIDA1, SLAIN1, SLC12A2, SLC15A2, SLC16A12, SLC18A2,
SLC1A1, SLC22A3, SLC25A17, SLC25A33, SLC25A36, SLC25A37, SLC26A6, SLC2A10, SLC2A6, SLC30A3, SLC30A7, SLC35G2, SLC38A12, SLC39A13, SLC39A6, SLC44A1, SLC46A1, SLC49A3, SLC4A3, SLC66A1, SLC6A9, SLC7A10, SLC7A11, SLC7A6, SLC9A8,
SLC9C1, SLK, SLTM, SMAD1, SMAD3, SMARCC1, SMARCE1, SMC2, SMC6, SMCHD1, SMG7, SMG7-AS1, SMG9, SMO, SMYD4, SNAI3, SNHG10, SNORA10, SNORA13, SNORA14B, SNORA21, SNORA24, SNORD32A, SNORD46, SNORD50A,
SNORD59A, SNORD74, SNRNP200, SNRPA, SNRPE, SNU13, SNUPN, SNURF, SNX13, SNX14, SNX17, SNX24, SNX29, SNX32, SNX5, SOCS3, SOCS4, SOD2, SORCS3, SORD, SORT1, SOWAHC, SOX8, SP4, SPAG5,
SPAG5-AS1, SPAG9, SPCS1, SPECC1, SPECC1L, SPG7, SPON1, SPOPL, SPPL2A, SPTBN1, SPTBN5, SPTSSA, SRCAP, SREK1, SRFBP1, SRP54, SRPK1, SRPK2, SRPRA, SRRM1, SRSF2, SRSF3, SRSF6, SRSF7, SSBP2,
SSH3, SSR3, SSTR5, ST13, ST20, ST20-MTHFS, ST3GAL3, ST6GAL1, ST6GAL2, ST6GALNAC5, ST7, ST7-OT4, ST7L, ST8SIA3, STAM, STAT6, STAU2, STK24, STK25, STK32B, STK39, STK4, STMN3, STMP1, STRADA,
STX16, STX16-NPEPL1, STXBP3, STXBP4, SUCLA2, SUGT1, SULF2, SUMO1, SUMO1P1, SUPT20H, SUPV3L1, SUV39H2, SWI5, SWT1, SYDE2, SYF2, SYNE2, SYNE4, SYNGR4, SYT12, SYT9, TADA3, TAF12, TAF15, TAFA3,
TANC1, TAOK1, TAPBPL, TARDBP, TARS1, TARS2, TBC1D31, TBC1D7, TBK1, TCF12, TCF21, TCOF1, TDG, TDP2, TDRKH, TEAD2, TENT2, TEX10, TEX2, TEX261, TEX264, TFAM, TGFBR2, TGFBRAP1, THAP1,
THAP2, THAP8, THAP9, THBS1, THOC1, THOC5, THYN1, TIAL1, TIFA, TIMM8B, TIPARP, TIPIN, TM2D1, TM2D3, TM9SF3, TMED1, TMED4, TMEM115, TMEM116, TMEM126B, TMEM143, TMEM147, TMEM186, TMEM214, TMEM219,
TMEM258, TMEM267, TMEM35B, TMEM39B, TMEM42, TMEM44, TMEM60, TMEM63B, TMEM64, TMEM74, TMEM80, TMEM87B, TMEM98, TMPO, TMSB10, TMX1, TMX3, TNK2, TNKS2, TNPO2, TOB2, TOP3A, TOR4A, TP53, TP53BP2,
TPBG, TPCN1, TPD52, TPT1, TRAPPC4, TRHDE, TRIAP1, TRIM37, TRIM47, TRIM52, TRIM71, TRIP12, TRIP13, TRIP6, TRMT1L, TRNAU1AP, TRPC1, TRPC4, TRPC4AP, TRUB2, TSACC, TSC22D1, TSEN15, TSEN2, TSEN54,
TSHZ2, TTC23L, TTC28-AS1, TTC3, TTC41P, TTK, TUBA1A, TUBA1B, TUBB3, TUBGCP3, TUG1, TWIST2, TWNK, TXN, TXNDC17, TYK2, TYMS, UBAP1, UBAP2, UBAP2L, UBE2J1, UBE2J2, UBE2K, UBE2QL1, UBE2W,
UBE3A, UBL7, UBLCP1, UGCG, UGDH, UIMC1, UMPS, UQCC1, UQCR10, UQCRB, UQCRC1, UROS, USO1, USP1, USP10, USP12, USP15, USP22, USP34, USP4, USP48, USP49, USP5, USPL1, UTP15,
UTP18, UTP4, VAMP1, VAMP4, VAPA, VDAC3, VEZF1, VGLL3, VPS13B, VPS18, VPS26B, VPS35, VPS39, VPS45, VPS8, VRK2, VTI1B, WDFY3, WDFY3-AS2, WDHD1, WDPCP, WDR26, WDR33, WDR4, WDR48,
WDR62, WDR86, WFDC2, WFIKKN1, WIPF1, WNK1, WNT3A, WTAP, WWC2-AS2, XPNPEP3, XPO4, XRCC6, XRN2, YAE1, YAP1, YARS1, YES1, YTHDF3, YWHAZ, YY1AP1, ZBED3, ZBTB14, ZBTB20, ZBTB35, ZBTB37,
ZBTB47, ZC3H14, ZCCHC8, ZDHHC16, ZFC3H1, ZFP30, ZFP64, ZFP69B, ZFR, ZIC2, ZMAT5, ZMYM1, ZMYM4, ZMYND12, ZNF135, ZNF14, ZNF143, ZNF146, ZNF148, ZNF18, ZNF184, ZNF2, ZNF214, ZNF24, ZNF260,
ZNF264, ZNF271P, ZNF274, ZNF331, ZNF345, ZNF37BP, ZNF382, ZNF384, ZNF391, ZNF418, ZNF428, ZNF446, ZNF462, ZNF480, ZNF513, ZNF529, ZNF542P, ZNF544, ZNF546, ZNF561, ZNF565, ZNF566, ZNF568, ZNF573, ZNF577,
ZNF613, ZNF615, ZNF621, ZNF627, ZNF629, ZNF638, ZNF639, ZNF644, ZNF649, ZNF660, ZNF667, ZNF672, ZNF677, ZNF689, ZNF7, ZNF700, ZNF706, ZNF71, ZNF76, ZNF765, ZNF770, ZNF771, ZNF785, ZNF786, ZNF790,
ZNF793, ZNF829, ZNF853, ZNF92, ZNHIT1, ZNHIT3, ZNHIT6, ZRANB3, ZSCAN30, ZZZ3

Gene set: H3K14ac_H1
